Organism: Candida albicans SC5314
Source: Gene Ontology annotations
Aspect: molecular function
Evidence codes: IEA electronic annotation

Genes annotated directly: enables, IEA (23):
- TYS1
- MSF1
- DED81
- MSK1
- DPS1-1
- VAS1
- CAALFM_CR03400WA
- CAALFM_CR03110WA
- WRS1
- GRS1
- GUS1
- KRS1
- CAALFM_C101530CA
- CAALFM_C112240CA
- CAALFM_C703660CA
- CAALFM_C600390WA
- MSW1
- CAALFM_C104030WA
- ILS1
- CAALFM_C113030CA
- CAALFM_C703640CA
- GLN4
- FRS2

Further genes annotated to more specific terms (13):
ALA1, CAALFM_C601050WA, CAALFM_CR03350CA, CDC60, FRS1, HTS1, MES1, MSM1, MST1, NAM2, PRS, SES1, THS1

GO term: aminoacyl-tRNA ligase activity
Catalysis of the formation of aminoacyl-tRNA from ATP, amino acid, and tRNA with the release of diphosphate and AMP.
Identifier: GO:0004812
Synonyms: aminoacyl-tRNA synthetase activity
Parent terms: is a ligase activity, forming carbon-oxygen bonds; is a catalytic activity, acting on a tRNA
Child terms with annotated genes: alanine-tRNA ligase activity (2); arginine-tRNA ligase activity (1); aspartate-tRNA ligase activity (2); asparagine-tRNA ligase activity (2); cysteine-tRNA ligase activity (1); glutamate-tRNA ligase activity (2); glutamine-tRNA ligase activity (1); glycine-tRNA ligase activity (1); histidine-tRNA ligase activity (1); isoleucine-tRNA ligase activity (2); leucine-tRNA ligase activity (2); lysine-tRNA ligase activity (2); methionine-tRNA ligase activity (2); phenylalanine-tRNA ligase activity (3); proline-tRNA ligase activity (3); serine-tRNA ligase activity (2); threonine-tRNA ligase activity (2); tryptophan-tRNA ligase activity (2); tyrosine-tRNA ligase activity (1); valine-tRNA ligase activity (1)
